Organism: Drosophila melanogaster
Source: Gene Ontology annotations
Aspect: molecular function
Evidence codes: IBA biological aspect of ancestor; IEA electronic annotation; IMP mutant phenotype

Genes annotated directly (1):
- Tg (Transglutaminase): enables, IMP PMID:25501875; IEA; IBA

GO term: protein-glutamine gamma-glutamyltransferase activity
Catalysis of the reaction: L-glutaminyl-[protein] + L-lysyl-[protein] = [protein]-L-lysyl-N(6)-5-L-glutamyl-[protein] + NH4+. This reaction is the formation of the N6-(L-isoglutamyl)-L-lysine isopeptide, resulting in cross-linking polypeptide chains; the gamma-carboxamide groups of peptidyl-glutamine residues act as acyl donors, and the 6-amino-groups of peptidyl-lysine residues act as acceptors, to give intra- and intermolecular N6-(5-glutamyl)lysine cross-links.
Identifier: GO:0003810
Synonyms: fibrinoligase activity; TGase activity; transglutaminase activity
Parent terms: is a aminoacyltransferase activity; is a catalytic activity, acting on a protein
